Organism: Mus musculus
Source: CellMarker 2.0
Tissue: Brain
Condition: normal

Marker genes (3):
- CD1C: experiment (PMID 34949812)
- Cst3 (cystatin C): experiment (PMID 34949812)
- Fcer1a (Fc receptor, IgE, high affinity I, alpha polypeptide): experiment (PMID 34949812)

Cell type: Monocyte-derived dendritic cell, Brain
Cell Ontology: CL:0011031
Papers: Benchmarking atlas-level data integration in single-cell genomics. Nature methods 2021 (PMID 34949812)
